# ARHGEF6

Organism: Homo sapiens
Source: Enrichr library BioPlex 2017
Set type: proteins that physically interact with the named protein or belong to its complex
Resource: http://bioplex.hms.harvard.edu/

Genes (13):
- ARHGEF7 (Rho guanine nucleotide exchange factor 7)
- FBXO28 (F-box protein 28)
- GIT1 (GIT ArfGAP 1)
- GIT2 (GIT ArfGAP 2)
- ICAM1 (intercellular adhesion molecule 1)
- LPXN (leupaxin)
- NCK2 (NCK adaptor protein 2)
- NCKIPSD (NCK interacting protein with SH3 domain)
- PAK1 (p21 (RAC1) activated kinase 1)
- PAK2 (p21 (RAC1) activated kinase 2)
- RABGGTB (Rab geranylgeranyltransferase subunit beta)
- SYNC (syncoilin, intermediate filament protein)
- USP7 (ubiquitin specific peptidase 7)
